# peripheral nervous system myelin maintenance

Organism: Danio rerio
Source: Gene Ontology annotations
Aspect: biological process
Evidence codes: IMP mutant phenotype

The process in which the structure and material content of mature peripheral nervous system myelin is kept in a functional state.

Genes annotated directly (2):
- dock1 (dedicator of cytokinesis 1): acts upstream of or within, IMP PMID:40105697
- adgrg1 (adhesion G protein-coupled receptor G1): acts upstream of or within, IMP PMID:29367382

Identifier: GO:0032287
Synonyms: myelin maintenance in peripheral nervous system; peripheral nervous system myelin sheath maintenance
Parent terms: is a myelin maintenance; part of myelination in peripheral nervous system
